STAT3 20064451 CHIPSEQ CD4T MOUSE
Mus musculus (genes given as human orthologs), ChEA3, literature ChIP-seq library

Content: genes bound by the factor in one published ChIP-seq study

Putative targets (916):
ABCB11, ABCC9, ABT1, ACBD5, ACOT11, ACOX2, ACTA2, ACTB, ACTR3, ACVR2A, ADAMTS10, ADAMTS4, ADAMTSL4, ADCY6, ADCYAP1, ADORA2B, ADORA3, ADRA2C, ADRB2, AEBP2, AEN, AFF3, AGBL1, AGFG1, AGGF1,
AGPS, AHI1, AHNAK, AHR, AJUBA, AKAP13, AKAP6, AKR1D1, ALB, ALCAM, ALOX5AP, ALPK2, ANGEL1, ANKRD17, ANKRD44, ANXA4, AP1M1, AP3M2, APBB1IP, APOD, APPL2, ARAF, ARAP2, ARHGAP25, ARHGAP30,
ARID1A, ARID3A, ARID5A, ARL13B, ARL14, ARL6IP1, ARL8B, ARMCX3, ARMCX6, ARPC3, ASGR2, ASPH, ASPRV1, ATF3, ATF7IP, ATP10A, ATP11B, ATP12A, ATP13A3, ATP1B3, ATP23, ATP2B1, ATP2B4, ATP6V0A1, ATP6V1C1,
ATP6V1C2, ATP6V1G3, ATP8A1, ATP8B4, AXIN2, AZIN1, B4GALNT4, B4GALT5, BACH1, BACH2, BATF, BCL10, BCL2L14, BCL3, BCL6, BICDL1, BICDL2, BICRA, BLM, BNIP2, BRSK1, BTG1, BTG2, BTG3, CACNA1E,
CACNB3, CALM2, CAMK4, CAP1, CAPN1, CAPN2, CASP4, CASP8, CASZ1, CAVIN1, CBLB, CBX4, CCBE1, CCDC122, CCDC63, CCL5, CCN2, CCNF, CCNG2, CCNYL1, CCR7, CCR8, CD101, CD163L1, CD180,
CD28, CD2AP, CD40LG, CD44, CD47, CD5, CD52, CD53, CD69, CD83, CD86, CDC42SE2, CDC50A, CDH17, CDH18, CDK17, CDKN2B, CDYL, CEACAM16, CEMIP2, CENPF, CFAP184, CHAC1, CHD8, CHD9,
CHIT1, CHODL, CHORDC1, CHST11, CITED2, CLDN5, CLIC1, CLPB, CLTC, CMAS, CMBL, CMKLR1, CNIH3, CNIH4, CNOT6L, CNPY1, CNR2, COL16A1, COL17A1, CORO2B, COX18, CPD, CREB1, CREB3L2, CRHBP,
CROT, CRYBA2, CRYBG1, CRYGN, CSF1, CSRNP1, CTDSP2, CTLA4, CTNNB1, CTSS, CUL3, CX3CR1, CXADR, CXCR3, CXCR4, CXCR5, CYLD, CYP2G1P, CYP7B1, CYSLTR2, CYTH4, DAB2, DAZL, DDIT3, DDIT4,
DDX46, DDX6, DENND1A, DENND1B, DENND4B, DET1, DGAT1, DHRS9, DHX40, DHX8, DNAAF11, DNAJC1, DNAJC27, DNASE1, DOCK5, DOCK9, DPEP1, DPH5, DPP4, DPY19L1, DPY19L4, DTX4, DUSP10, DUSP2, DUSP22,
DUSP4, DUSP5, DUSP6, DYRK2, DZIP1, ECHDC3, ECI2, EDF1, EEA1, EED, EFHB, EGR1, EGR2, EGR3, EHD1, EIF1, EIF2AK3, EMB, EMID1, EMP1, EMP3, ENPP6, ENTHD1, ENTPD7, EP300,
EPHB6, EPN2, ERV3-1, ETF1, ETS1, ETV5, EXOC3, EXOC6, EXTL3, EZH2, F12, F2RL1, FABP5, FAM174A, FAS, FASTKD4, FBXO11, FBXO28, FBXW7, FCHSD2, FFAR2, FGR, FKBP5, FKBP9, FLI1,
FNBP1, FNDC1, FNDC3A, FOS, FOSL2, FOXB1, FOXJ1, FOXK1, FOXN3, FOXN4, FOXQ1, FRMD6, FRZB, FSCN1, FTH1, FURIN, FUT7, FYN, GABPB1, GADD45G, GALNT3, GALNT6, GATAD2A, GBA1, GBP1,
GBP2, GBP6, GCM1, GCNT1, GDF6, GDI2, GGTA1P, GIMAP3P, GIMAP4, GIP, GLCE, GLIPR1, GLIPR1L1, GLRX, GLS, GMEB1, GNA11, GNAQ, GNG2, GNPDA1, GOLGA5, GPNMB, GPR107, GPR12, GPR132,
GPR171, GPR174, GPR55, GRAMD1A, GRAP, GRAP2, GRB2, GRK6, GSE1, GSX1, GTF2A2, GUCY2EP, GVINP1, GYPC, GZMA, GZMB, H3-3A, HAAO, HBS1L, HCLS1, HDAC4, HECA, HECTD2, HELLS, HEPHL1,
HERC1, HEXIM1, HGF, HK2, HMG20A, HMGB1, HOOK2, HRH2, HSPB9, HTR4, ICA1L, ICAM1, ICOS, ID2, IDE, IER5L, IFNAR1, IFNG, IFNGR1, IFNGR2, IFRD1, IFT57, IGF2BP1, IKZF1, IKZF3,
IL10, IL10RA, IL12A, IL12RB1, IL19, IL1R2, IL20RA, IL21, IL21R, IL22, IL24, IL2RA, IL2RB, IL33R, IL6ST, IL7R, ILDR1, IMP4, IMPACT, IMPDH1, INCENP, INHBA, INPP4B, IQGAP1, IRF1,
IRF2, IRF2BP2, IRF8, ISG20, ISY1, ITGA11, ITGAL, ITGAM, ITGB1, ITM2B, IZUMO1R, JAK1, JAK2, JARID2, JAZF1, JCHAIN, JDP2, JPH3, JUN, KAT2A, KAT6A, KBTBD2, KCMF1, KCNA2, KCNC1,
KCND2, KCNG1, KCNIP1, KCNJ15, KCNJ6, KCNK2, KDM7A, KDM8, KIF11, KIF22, KIF3C, KIF5B, KLF10, KLF13, KLF14, KLF3, KLF4, KLHDC8A, KLHL24, KLHL25, KLHL6, KLRC1, KLRK1, KNTC1, KPNA4,
KRR1, LAIR1, LAMA5, LAMP2, LAMTOR2, LARP1, LARS2, LATS2, LCP2, LDHB, LDLRAP1, LEFTY1, LEO1, LGMN, LHX2, LIF, LIX1, LMAN2, LMNA, LMO2, LRCH1, LRPAP1, LRRC25, LRRC3B, LRRC8B,
LRRC8C, LTA, LY6E, LYG1, LYZL1, MACROH2A1, MAF, MAK16, MALT1, MAML3, MAN2A1, MAP2K4, MAP3K1, MAP3K8, MAP4K4, MAPK6, MAST3, MC2R, MCM3, MCM4, MCRS1, MCTP2, MDC1, ME2, MED13,
MED4, MEF2A, METRNL, MEX3A, MGAT4A, MKKS, MLLT3, MLLT6, MMP13, MMP25, MMP9, MMS19, MNDA, MORC3, MORN3, MOXD2P, MRO, MRPL1, MRPL11, MS4A4A, MS4A7, MTMR2, MTMR6, MTPAP, MTRF1,
MTX1, MUC1, MYB, MYC, MYCT1, MYL6B, MYLK2, MYO1B, MYO1H, NAA16, NABP1, NAMPT, NCAM1, NCOA3, NDFIP1, NDUFS2, NEDD4, NEK6, NFIL3, NFYB, NINJ2, NMNAT2, NOCT, NOL10, NOS2,
NPL, NPVF, NR3C1, NRBF2, NRDC, NRN1, NRROS, NSG2, NSMCE1, NTRK2, NUF2, NUFIP2, NUMB, NUP153, NUP214, NVL, OASL, ODAD1, OLIG3, ORMDL3, OSBPL1A, OSGIN1, OSM, OTUD1, OXSR1,
P2RY2, PABPC1, PACS1, PAG1, PANK3, PAQR8, PARD3B, PARP14, PBX1, PCBP1, PCGF6, PCSK1, PDCD1, PDCD1LG2, PDCD4, PDE7B, PDE8A, PDK1, PELI3, PGLYRP2, PHF20, PHGDH, PIGB, PIGC, PIGT,
PIK3R1, PIM1, PIP4P1, PITRM1, PLAC8, PLCL2, PLCXD2, PLEKHA4, PLXNC1, PMAIP1, PMEPA1, PMP22, PNP, PNPT1, PNRC2, POFUT3, PPM1L, PPP1CC, PPP1R12A, PRDX6, PRELID2, PRIMA1, PRKAR2B, PRKCH, PRKCQ,
PRKD2, PRKDC, PRM1, PRMT5, PROS1, PRP4K, PRPS1, PRRC2A, PRSS16, PRSS30P, PSD3, PSMG1, PSTK, PTGER4, PTGFRN, PTK2, PTMA, PTPN1, PTPN14, PTPN2, PTPRC, PTPRS, PYHIN1, QTGAL, RAB10,
RAB19, RAB27A, RAB39B, RABGAP1L, RAC2, RAP1A, RAP1B, RAPGEF5, RAPGEF6, RASA1, RASA2, RASGRF1, RASGRP1, RASGRP4, RBBP6, RBM17, RBM33, RBM39, RBM45, RCBTB2, REL, REST, RETNLB, RFK, RGS1,
RGS14, RGS5, RGS8, RIGI, RNASE12, RNF125, RNF152, RNF19A, RNF19B, RPH3AL, RPIA, RPL34, RPS21, RPS6KA5, RRAS2, RREB1, RSRC2, RTN4, RUNX3, RYBP, RYR1, S100A10, S100A11, SALL3, SAP18,
SART1, SAXO6, SCAF11, SCAF8, SCG2, SCML4, SCN10A, SEC14L1, SEH1L, SELPLG, SEMA4D, SEPHS1, SEPHS2, SERPING1, SESN3, SETD1B, SFMBT2, SGIP1, SH2B3, SH2D4A, SH3BP1, SIPA1L2, SIT1, SKAP2, SKIL,
SLA2, SLAMF1, SLC12A7, SLC16A10, SLC25A28, SLC25A30, SLC25A33, SLC27A2, SLC35F5, SLC36A1, SLC36A2, SLC37A3, SLC38A2, SLC44A3, SLC45A1, SLC4A7, SLC4A8, SLC6A19, SLC7A10, SLC9A8, SLC9A9, SLCO3A1, SLCO4A1, SLFN5, SLX4,
SMCHD1, SMG7, SMNDC1, SMURF2, SNAPC3, SNRPC, SNRPE, SOS1, SOX5, SP3, SP4, SPARCL1, SPATA13, SPATA3, SPATC1, SPINK2, SPN, SPRED2, SPSB1, SRPK1, SRPK2, SRSF5, SSBP2, SSBP3, SSBP4,
ST3GAL1, ST3GAL4, ST3GAL6, STAT1, STAT3, STAT5A, STAT5B, STC2, STK17B, STMN1, STT3B, STYK1, SUB1, SUCLG1, SUN1, SUPT4H1, TAB2, TACC1, TAF12, TAF13, TAF5, TAGAP, TANK, TAOK1, TARS1,
TBC1D1, TBC1D5, TBX21, TCF7, TFRC, TGFBR1, TGM2, THBS1, THY1, TICAM2, TLE3, TLE5, TLK1, TLR8, TM4SF20, TM9SF1, TM9SF2, TMED10, TMEM158, TMEM26, TMEM50A, TMIGD1, TMPO, TMPRSS13, TMPRSS6,
TNFAIP3, TNFAIP8, TNFRSF21, TNFRSF8, TNFSF15, TNFSF4, TNFSF8, TNIP3, TNS4, TOX2, TPD52, TPST2, TRAF1, TRAF2, TRAM1, TRAT1, TRDMT1, TREM2, TRIB1, TRIM24, TRIO, TRPC3, TRPM1, TSLP, TSPAN1,
TSPOAP1, TSSK4, TTC1, TTYH1, TXLNB, TXNIP, TYK2, UBA6, UBD, UBE2H, UBE2L6, UBE2V1, UBQLN4, UBTD1, UBXN11, UGGT1, UQCRFS1, USP8, UST, UTP3, UXS1, VASP, VCL, VDAC1, VIM,
VMA22, VPS13D, VPS37B, VPS54, VWC2, WDR89, WEE1, WFIKKN2, WNK1, WNT11, WSCD2, XBP1, XCL1, XCR1, XIRP1, XPR1, YWHAZ, YY1, ZAP70, ZBTB1, ZBTB10, ZBTB25, ZBTB38, ZC3H12C, ZC3H12D,
ZC3HAV1, ZCCHC14, ZDHHC20, ZFHX3, ZFP36, ZFP36L1, ZFR, ZMIZ2, ZMYND11, ZMYND8, ZNF18, ZNRF2, ZNRF3, ZPBP2, ZPLD1, ZSWIM6
